Organism: Homo sapiens
Source: miEAA, miRPathDB GO Cellular component mature

microRNAs (19):
hsa-let-7e-5p hsa-miR-148b-5p hsa-let-7b-5p hsa-miR-3937 hsa-miR-16-5p hsa-miR-484 hsa-miR-4418 hsa-miR-3176 hsa-miR-92a-3p hsa-miR-193b-3p hsa-miR-378a-3p hsa-let-7a-5p hsa-miR-34a-5p hsa-miR-99a-5p hsa-miR-744-5p hsa-miR-17-3p hsa-let-7c-5p hsa-miR-509-5p hsa-miR-615-3p

microRNA set: mitochondrion
